# ZFP90 (ZFP90 zinc finger protein)

Organism: Homo sapiens
Source: ChEA3 tissue library, brain
Content: genes co-expressed with the factor in samples of this tissue

Co-expressed genes (300):
HAPSTR1, TECRL, CSNK1A1, SCAMP1, ZNF518B, RP11-42L13.3, RP11-153M7.3, REV3L, TAOK1, NUDT3, TPH2, COX6CP14, AF011889.5, ZNF518A, STMN1, HTN1, PCMTD2, UBA6, PPP1R12A, RDH16, ZNF286A, EHBP1, NXNL2, CALM2, HTRA4,
AP002962.1, RP11-113D6.10, ASTN2, ABCA9, AC004381.8, UBXN2B, DNAI7, TPTEP1, BMS1P7, EIF4E, SEPTIN7, SLC22A25, DDX5, CTD-2554C21.2, EPM2AIP1, ZMYM2, RP11-384K6.6, IGFL4, RP11-572P18.1, BMS1P2, CYSLTR1, CDC42BPA, RP11-403I13.4, CACUL1, MARCKS,
SRSF6, CEP170, OPHN1, TIGD1, KLHL28, CFAP69, BAZ2B, SF3B1, BMS1P1, CHD9, APOL4, N4BP2L2, POGZ, TASOR, PIK3R6, TP53BP1, BAG4, NLGN1, TPTE2P3, PUS7L, POTEC, CCDC88A, MBL3P, XRN1, LDHAL6CP,
RANBP17, FAM91A1, XRRA1, MORF4L1, THUMPD1, TANC2, CDK2AP2P2, CAMK2D, CTD-2547E10.6, DPYSL2, TMEM33, MCTP2, AKR1B15, GPR171, OR3A3, C14orf180, MRPL42, PARP15, LGALS9DP, EPPIN, MAP3K1, FAM25A, ZC3H11D, JMJD1C, UGT2A3,
ARL6IP1, PCDHA4, GADL1, TEX35, YWHAZ, SEC22B, TTC3, IGDCC4, PTEN, CLN5, AL023806.1, PTPRG, GPATCH2L, MYOM3, ORC4, BCLAF1, ALPK1, SNRPGP10, SANBR, LCLAT1, CAPS2, SBNO1, RP11-351O2.2, ZBTB44, ZNF512,
MORC4, RP11-588H23.5, RP11-506K19.1, EIF4G2, DDX25, LDHB, OOSP1, ZNF410, PHIP, TRAPPC3L, KRTAP5-2, RPAP2, TBCK, ROBO2, GNAI3, ZNF292, LINC02898, CDH12P2, ETNK1, ZNF705A, RP11-749H20.3, KLF8, RP11-403I13.9, RP11-382B18.5, AASDHPPT,
CCDC169, DNM1P51, ZNF638, UGT2B17, ANKRD10, BNIP3L, OR6E1P, PPP1CB, TCAF2, NLRP3P1, RP11-343C2.9, SHC4, AC027682.1, HMGCS1, KANSL1L, SLC35F1, ZSCAN30, YTHDF3, ARID1B, TMCC1, SFT2D2, UBA3, ZNF83, WTAP, DCTN4,
REXO1L1P, ABCC9, GALR1, POLR1HASP, UBE2G1, INO80D, RP11-885B4.2, FSIP2, SUGT1, FRK, TOPORS, RP11-215A19.2, PGAP1, ARID2, BIRC6, PSMC6, SULT1C5P, AKR1B1P4, ANO5, AC213203.1, GCSAML, KMT2C, RP11-192I24.1, UBE2W, SIN3A,
RP1-76C18.1, RP11-100G15.10, LARP4B, GPR65, STON2, PCMTD1, MIPOL1, HTN3, SEMA6A, PFN2, FBXO11, KANSL1, SLC44A5, WNK3, KCNE4, VDAC3, GGNBP1, PPIP5K2, C11orf97, CCDC125, DNAJC10, RP11-568K15.1, MMP16, RIMKLB, ZNF644,
LCOR, AC007389.1, KIFAP3, MARCHF6, FAM241A, RFX3, DEFB109A, RP1-73A14.1, RP11-495P10.10, TP53INP1, FANCM, OGT, ZBTB45P1, IGHG4, RP11-20P5.2, FAM171B, BICD1, C3orf85, RB1CC1, ASCL5, CACNB2, NAV3, POC1B, SLFN12L, OR5BK1P,
PAFAH1B2, ACSM2A, ZNF471, TRPC5OS, WHAMMP3, RPS4XP5, TCF4, AC008072.1, OR2A9P, BNIP3P17, PLEKHH2, ERVW-1, ADH4, DDX6, AC005779.2, CC2D2B, ARHGAP15, FRYL, MAP1B, ZNF829, ENPP7P3, NREP, TENT2, ANKRD36C, PARGP1,
WDPCP, ARID4A, ATF2, PTPN4, TUBA1A, TOR1AIP2, CA5B, DELEC1, SLC5A1, OGA, B3GALT1, RP11-453N18.1, CASP8AP2, MATR3, ACVR2A, DUXAP8, DGKA, SREK1, LRRTM4, IGHG2, RSPRY1, CAPZA1, SAA2-SAA4, RP5-944M2.4, RP11-672F9.1
